Disease: Autosomal dominant Charcot-Marie-Tooth disease type 2C
Species: Homo sapiens
Database: Orphanet rare diseases and associated genes
Description: A form of axonal Charcot-Marie-Tooth disease, a peripheral sensorimotor neuropathy, characterized by the association of vocal cord anomalies, impairment of respiratory muscles and sensorineural hearing loss with the distal hands and feet weakness. Onset is between infancy and the 6th decade.
Identifier: ORPHA:99937
Parent terms: is a Autosomal dominant Charcot-Marie-Tooth disease type 2

Associated genes (1):
- TRPV4 (transient receptor potential cation channel subfamily V member 4): disease-causing germline mutation(s), PMID:20301462
